Organism: Homo sapiens
Source: Harmonizome dataset DISEASES Text-mining Gene-Disease Association Evidence Scores
Set type: disease
Association: gene-disease associations from automated text-mining of biomedical literature
Measurement: association by text-mining

Genes (112):
- FAM168A (family with sequence similarity 168 member A)
- PYM1 (PYM1 exon junction complex associated factor)
- SLC10A2 (solute carrier family 10 member 2)
- CD6 (CD6 molecule)
- MAU2 (MAU2 sister chromatid cohesion factor)
- CAP2 (cyclase associated actin cytoskeleton regulatory protein 2)
- KIF2A (kinesin family member 2A)
- ENDOG (endonuclease G)
- CAP1 (cyclase associated actin cytoskeleton regulatory protein 1)
- TP53 (tumor protein p53)
- MYCBP (MYC binding protein)
- CENPH (centromere protein H)
- MED19 (mediator complex subunit 19)
- ANKRD11 (ankyrin repeat domain 11)
- NPRL2 (NPR2 like, GATOR1 complex subunit)
- ST7 (suppression of tumorigenicity 7)
- VEGFC (vascular endothelial growth factor C)
- CDKN2A (cyclin dependent kinase inhibitor 2A)
- CA9 (carbonic anhydrase 9)
- KIF2C (kinesin family member 2C)
- JAG2 (jagged canonical Notch ligand 2)
- RRAD (RRAD, Ras related glycolysis inhibitor and calcium channel regulator)
- CCND1 (cyclin D1)
- PRDX6 (peroxiredoxin 6)
- DNASE2 (deoxyribonuclease 2, lysosomal)
- ANGPTL4 (angiopoietin like 4)
- SLC2A6 (solute carrier family 2 member 6)
- SERPINB3 (serpin family B member 3)
- MMP9 (matrix metallopeptidase 9)
- PSMB10 (proteasome 20S subunit beta 10)
- SCN10A (sodium voltage-gated channel alpha subunit 10)
- DDIT3 (DNA damage inducible transcript 3)
- MMP2 (matrix metallopeptidase 2)
- SMUG1 (single-strand-selective monofunctional uracil-DNA glycosylase 1)
- LGALS7B (galectin 7B)
- CD44 (CD44 molecule (IN blood group))
- RAB1A (RAB1A, member RAS oncogene family)
- GP5 (glycoprotein V platelet)
- NT5E (5'-nucleotidase ecto)
- MYL3 (myosin light chain 3)
- CIP2A (cellular inhibitor of PP2A)
- EPHA7 (EPH receptor A7)
- FLOT1 (flotillin 1)
- KRT13 (keratin 13)
- COL5A1 (collagen type V alpha 1 chain)
- MCL1 (MCL1 apoptosis regulator, BCL2 family member)
- SLC7A5 (solute carrier family 7 member 5)
- TNKS (tankyrase)
- HPSE (heparanase)
- PDPN (podoplanin)
- LTA4H (leukotriene A4 hydrolase)
- MIA (MIA SH3 domain containing)
- RIPK4 (receptor interacting serine/threonine kinase 4)
- SLC16A3 (solute carrier family 16 member 3)
- KLK8 (kallikrein related peptidase 8)
- SLC2A1 (solute carrier family 2 member 1)
- BAX (BCL2 associated X, apoptosis regulator)
- ROBO1 (roundabout guidance receptor 1)
- MYL2 (myosin light chain 2)
- EGFR (epidermal growth factor receptor)
- SLC1A5 (solute carrier family 1 member 5)
- LGALS3 (galectin 3)
- EPOR (erythropoietin receptor)
- SLC7A11 (solute carrier family 7 member 11)
- AKT1 (AKT serine/threonine kinase 1)
- CASP3 (caspase 3)
- RCC1 (regulator of chromosome condensation 1)
- S100A9 (S100 calcium binding protein A9)
- CD27 (CD27 molecule)
- TPM1 (tropomyosin 1)
- NOTCH3 (notch receptor 3)
- MTDH (metadherin)
- MMP8 (matrix metallopeptidase 8)
- MKI67 (marker of proliferation Ki-67)
- ERBB2 (erb-b2 receptor tyrosine kinase 2)
- AQP5 (aquaporin 5)
- AQP3 (aquaporin 3 (Gill blood group))
- BAG1 (BAG cochaperone 1)
- NOTCH4 (notch receptor 4)
- FXYD5 (FXYD domain containing ion transport regulator 5)
- HBB (hemoglobin subunit beta)
- PRDX1 (peroxiredoxin 1)
- PTGS2 (prostaglandin-endoperoxide synthase 2)
- PDCD4 (programmed cell death 4)
- SEMA3A (semaphorin 3A)
- HRAS (HRas proto-oncogene, GTPase)
- ABCG2 (ATP binding cassette subfamily G member 2 (JR blood group))
- MYC (MYC proto-oncogene, bHLH transcription factor)
- IL32 (interleukin 32)
- CD34 (CD34 molecule)
- MMP1 (matrix metallopeptidase 1)
- SFN (stratifin)
- CDH1 (cadherin 1)
- SKP1 (S-phase kinase associated protein 1)
- ASXL1 (ASXL transcriptional regulator 1)
- PPIA (peptidylprolyl isomerase A)
- ENG (endoglin)
- NRP1 (neuropilin 1)
- C1QBP (complement C1q binding protein)
- EXT1 (exostosin glycosyltransferase 1)
- GP6 (glycoprotein VI platelet)
- MSN (moesin)
- TBX1 (T-box transcription factor 1)
- SDF4 (stromal cell derived factor 4)
- ACTA1 (actin alpha 1, skeletal muscle)
- ABCG1 (ATP binding cassette subfamily G member 1)
- MET (MET proto-oncogene, receptor tyrosine kinase)
- ILK (integrin linked kinase)
- SALL2 (spalt like transcription factor 2)
- CDC25C (cell division cycle 25C)
- PTEN (phosphatase and tensin homolog)
- ATF4 (activating transcription factor 4)

Gene list: tongue cancer
